# intramembrane lipid carrier activity

Organism: Bos taurus
Source: Gene Ontology annotations
Aspect: molecular function
Evidence codes: IEA electronic annotation

Enables the transport of a lipid from a region of a membrane to a different region on the same membrane.

Genes annotated directly (1):
- PTCH1 (patched 1): enables, IEA

Further genes annotated to more specific terms (47):
ABCA1 ABCA2 ABCA3 ABCA4 ABCA7 ABCB1 ABCB4 ABCG1 ANO3 ANO4 ATG9A ATG9B ATP10A ATP10B ATP10D ATP11A ATP11B ATP11C ATP8A1 ATP8A2 ATP8B1 ATP8B2 ATP8B3 ATP8B4 ATP9A
ATP9B CDC50B CLPTM1L LOC112441535 LOC516849 LOC536660 PCTPC PITPNA PITPNB PITPNM1 PLSCR1 PLSCR2 PLSCR3 PLSCR4 PLSCR5 RFT1 SERINC2 SERINC3 TMEM63B VDAC2 VMP1 XKR8

Identifier: GO:0140303
Parent terms: is a transporter activity; is a lipid carrier activity
Child terms with annotated genes: phosphatidylcholine intramembrane carrier activity (15); phospholipid scramblase activity (16); sphingolipid intramembrane carrier activity (5); ATPase-coupled intramembrane lipid carrier activity (27)
